GO term: molecular function regulator activity
Species: Candida parapsilosis CDC317
Database: Gene Ontology annotations
Description: A molecular function regulator regulates the activity of its target via non-covalent binding that does not result in covalent modification to the target. Examples of molecular function regulators include regulatory subunits of multimeric enzymes and channels. Mechanisms of regulation include allosteric changes in the target and competitive inhibition.
Identifier: GO:0098772
Synonyms: molecular function regulator
Parent terms: is a molecular_function
Child terms with annotated genes: enzyme regulator activity (57); molecular sensor activity (15); molecular function activator activity (29); molecular function inhibitor activity (6)
Aspect: molecular function
Evidence codes: IEA electronic annotation

Genes annotated directly (1):
- TPM2 (tropomyosin): enables, IEA

Further genes annotated to more specific terms (74):
- NIK1 (Nik1p)
- CKS1 (cyclin-dependent protein kinase regulatory subunit)
- MLH1 (mismatch repair ATPase)
- MLH3 (mismatch repair protein)
- YRB1 (Ran GTPase-binding protein)
- CPAR2_503300 (peptidylprolyl isomerase)
- CPAR2_802500 (uncharacterized protein)
- GDI1 (Gdi1p)
- CPAR2_808940 (GTPase-activating protein)
- CPAR2_303490 (peptide alpha-N-acetyltransferase complex A subunit)
- DBF4 (protein serine/threonine kinase activating protein)
- ILV6 (acetolactate synthase regulatory subunit)
- MSH2 (mismatch repair ATPase)
- CPAR2_400740 (uncharacterized protein)
- RRD1 (peptidylprolyl isomerase)
- CHK1 (Chk1p)
- PMS1 (ATP-binding mismatch repair protein)
- NPR2 (nitrogen permease regulating protein)
- TSC2 (Tsc2p)
- CPAR2_106810 (TFIIH complex kinase subunit)
- CPAR2_804250 (alkaline phosphatase)
- DAP1 (Dap1p)
- CPAR2_204530 (TFIIH/NER complex subunit)
- CPAR2_800790 (MutS family protein)
- CPAR2_105160 (uncharacterized protein)
- CPAR2_802540 (ribosome dissociation factor)
- CPAR2_406200 (uncharacterized protein)
- DCK1 (guanine nucleotide exchange factor DCK1)
- DPM2 (Dpm2p)
- CPAR2_700300 (uncharacterized protein)
- RHB1 (putative GTPase)
- CPAR2_108820 (uncharacterized protein)
- MSH6 (mismatch repair ATPase)
- SLN1 (Sln1p)
- KEX2 (kexin)
- CLB2 (B-type cyclin)
- LTE1 (mitotic regulator)
- CKB2 (casein kinase 2 regulatory subunit)
- ERF1 (translation termination factor eRF1)
- CDC42 (Rho family GTPase)
- CNB1 (calcineurin regulatory subunit B)
- SPO7 (Nem1-Spo7 phosphatase regulatory subunit)
- CPAR2_102450 (phosphatase regulator)
- GCN1 (Gcn1p)
- MOB1 (Mob1p)
- CPAR2_107170 (uncharacterized protein)
- CPAR2_500800 (uncharacterized protein)
- BCY1 (cAMP-dependent protein kinase regulatory subunit)
- CPAR2_205510 (uncharacterized protein)
- RPN1 (proteasome regulatory particle base subunit)
- RPN2 (proteasome regulatory particle base subunit)
- CPAR2_700430 (type 1 protein phosphatase-activating protein YPI1)
- CDH1 (Cdh1p)
- GPA2 (guanine nucleotide-binding protein subunit alpha)
- OFD1 (oxidative DNA demethylase)
- SEC12 (Sec12p)
- TFB3 (TFIIH/NER complex subunit)
- CPAR2_400330 (MutS family protein)
- CPAR2_103020 (uncharacterized protein)
- CPAR2_700290 (uncharacterized protein)
- CPAR2_504120 (uncharacterized protein)
- CPAR2_704240 (uncharacterized protein)
- PFY1 (profilin)
- RPN3 (proteasome regulatory particle lid subunit)
- BEM2 (Bem2p)
- CPAR2_405490 (ATP-binding response regulator)
- CDC20 (ubiquitin-protein transferase activating protein)
- CPAR2_202220 (mismatch repair ATPase)
- CPAR2_405650 (uncharacterized protein)
- CPAR2_106790 (uncharacterized protein)
- CPAR2_204410 (uncharacterized protein)
- MSH3 (mismatch repair protein)
- SDS22 (type 1 protein phosphatase-activating protein)
- CPAR2_107710 (uncharacterized protein)
